Gall bladder cancer
Homo sapiens, Enrichr library Rare Diseases GeneRIF Gene Lists

Set type: genes associated with a disease
Resource: https://www.ncbi.nlm.nih.gov/gene/about-generif

Genes (150):
- SHH (sonic hedgehog signaling molecule)
- MUC1 (mucin 1, cell surface associated)
- UCHL1 (ubiquitin C-terminal hydrolase L1)
- STMN1 (stathmin 1)
- GSTM3 (glutathione S-transferase mu 3)
- ABCB1 (ATP binding cassette subfamily B member 1)
- CD44 (CD44 molecule (IN blood group))
- VEGFA (vascular endothelial growth factor A)
- CR1 (complement C3b/C4b receptor 1 (Knops blood group))
- CYP1A1 (cytochrome P450 family 1 subfamily A member 1)
- CYP17A1 (cytochrome P450 family 17 subfamily A member 1)
- IL1B (interleukin 1 beta)
- SMAD4 (SMAD family member 4)
- NOS2 (nitric oxide synthase 2)
- DMBT1 (deleted in malignant brain tumors 1)
- NT5E (5'-nucleotidase ecto)
- CADM1 (cell adhesion molecule 1)
- MCL1 (MCL1 apoptosis regulator, BCL2 family member)
- MTDH (metadherin)
- LAPTM4B (lysosomal protein transmembrane 4 beta)
- MUC6 (mucin 6, oligomeric mucus/gel-forming (gene/pseudogene))
- MYC (MYC proto-oncogene, bHLH transcription factor)
- TYMS (thymidylate synthetase)
- ANXA4 (annexin A4)
- NKX2-1 (NK2 homeobox 1)
- MALAT1 (metastasis associated lung adenocarcinoma transcript 1)
- AR (androgen receptor)
- AGR2 (anterior gradient 2, protein disulphide isomerase family member)
- APC (APC regulator of Wnt signaling pathway)
- SLC2A1 (solute carrier family 2 member 1)
- KRAS (KRas proto-oncogene, GTPase)
- FOXM1 (forkhead box M1)
- CCR5 (C-C motif chemokine receptor 5)
- KEAP1 (kelch like ECH associated protein 1)
- CETP (cholesteryl ester transfer protein)
- MGMT (O-6-methylguanine-DNA methyltransferase)
- HIF1A (hypoxia inducible factor 1 subunit alpha)
- SKP2 (S-phase kinase associated protein 2)
- CDX2 (caudal type homeobox 2)
- TERT (telomerase reverse transcriptase)
- EPHA7 (EPH receptor A7)
- IL6 (interleukin 6)
- PIK3CA (phosphatidylinositol-4,5-bisphosphate 3-kinase catalytic subunit alpha)
- NFE2L2 (NFE2 like bZIP transcription factor 2)
- MMP14 (matrix metallopeptidase 14)
- NAT2 (N-acetyltransferase 2)
- TLR2 (toll like receptor 2)
- APEX1 (apurinic/apyrimidinic endodeoxyribonuclease 1)
- MAPK3 (mitogen-activated protein kinase 3)
- ADRB3 (adrenoceptor beta 3)
- H19 (H19 imprinted maternally expressed transcript)
- MIR145 (microRNA 145)
- PROM1 (prominin 1)
- APOB (apolipoprotein B)
- ACE2 (angiotensin converting enzyme 2)
- MLH1 (mutL homolog 1)
- DCC (DCC netrin 1 receptor)
- MTHFR (methylenetetrahydrofolate reductase)
- NDRG2 (NDRG family member 2)
- VHL (von Hippel-Lindau tumor suppressor)
- MMP2 (matrix metallopeptidase 2)
- ESR2 (estrogen receptor 2)
- CLIC1 (CLIC family member 1)
- EGFR (epidermal growth factor receptor)
- PGR (progesterone receptor)
- PBRM1 (polybromo 1)
- AQP5 (aquaporin 5)
- AKT1 (AKT serine/threonine kinase 1)
- PTGS2 (prostaglandin-endoperoxide synthase 2)
- HTATIP2 (HIV-1 Tat interactive protein 2)
- PTEN (phosphatase and tensin homolog)
- MMP1 (matrix metallopeptidase 1)
- WWOX (WW domain containing oxidoreductase)
- BAX (BCL2 associated X, apoptosis regulator)
- FHIT (fragile histidine triad diadenosine triphosphatase)
- EZH2 (enhancer of zeste 2 polycomb repressive complex 2 subunit)
- MMP7 (matrix metallopeptidase 7)
- GNAS (GNAS complex locus)
- MINCR (MYC-induced long non-coding RNA)
- IGF2BP3 (insulin like growth factor 2 mRNA binding protein 3)
- CDH3 (cadherin 3)
- CDH1 (cadherin 1)
- MACC1 (MET transcriptional regulator MACC1)
- L1CAM (L1 cell adhesion molecule)
- NME1 (NME/NM23 nucleoside diphosphate kinase 1)
- CCND1 (cyclin D1)
- GSTP1 (glutathione S-transferase pi 1)
- HMGA2 (high mobility group AT-hook 2)
- CDH13 (cadherin 13)
- MMP9 (matrix metallopeptidase 9)
- CDKN2A (cyclin dependent kinase inhibitor 2A)
- VEGFC (vascular endothelial growth factor C)
- TLR4 (toll like receptor 4)
- DNMT3B (DNA methyltransferase 3 beta)
- CD82 (CD82 molecule)
- EPCAM (epithelial cell adhesion molecule)
- PLCE1 (phospholipase C epsilon 1)
- SERPINB5 (serpin family B member 5)
- TNF (tumor necrosis factor)
- RASSF1 (Ras association domain family member 1)
- GSTT1 (glutathione S-transferase theta 1)
- TP53 (tumor protein p53)
- CCKAR (cholecystokinin A receptor)
- CXCL8 (C-X-C motif chemokine ligand 8)
- BIRC5 (baculoviral IAP repeat containing 5)
- ACE (angiotensin I converting enzyme)
- JUN (Jun proto-oncogene, AP-1 transcription factor subunit)
- BRAF (B-Raf proto-oncogene, serine/threonine kinase)
- PKM (pyruvate kinase M1/2)
- MAPK1 (mitogen-activated protein kinase 1)
- ERBB2 (erb-b2 receptor tyrosine kinase 2)
- CD24 (CD24 molecule)
- NLK (nemo like kinase)
- CEACAM5 (CEA cell adhesion molecule 5)
- GSTM1 (glutathione S-transferase mu 1)
- VEGFD (vascular endothelial growth factor D)
- ABCG8 (ATP binding cassette subfamily G member 8)
- EGF (epidermal growth factor)
- MYB (MYB proto-oncogene, transcription factor)
- TGFB1 (transforming growth factor beta 1)
- WIF1 (Wnt inhibitory factor 1)
- ERCC1 (ERCC excision repair 1, endonuclease non-catalytic subunit)
- LRPAP1 (LDL receptor related protein associated protein 1)
- XRCC1 (X-ray repair cross complementing 1)
- HDGF (heparin binding growth factor)
- NR1H2 (nuclear receptor subfamily 1 group H member 2)
- PSCA (prostate stem cell antigen)
- TIMP2 (TIMP metallopeptidase inhibitor 2)
- MSH2 (mutS homolog 2)
- TOP2A (DNA topoisomerase II alpha)
- DPYD (dihydropyrimidine dehydrogenase)
- LDLR (low density lipoprotein receptor)
- HPSE (heparanase)
- ERCC2 (ERCC excision repair 2, TFIIH core complex helicase subunit)
- ARID1A (AT-rich interaction domain 1A)
- CASP8 (caspase 8)
- CYP7A1 (cytochrome P450 family 7 subfamily A member 1)
- RB1 (RB transcriptional corepressor 1)
- MCM2 (minichromosome maintenance complex component 2)
- CCN2 (cellular communication network factor 2)
- HDAC1 (histone deacetylase 1)
- OGG1 (8-oxoguanine DNA glycosylase)
- BBC3 (BCL2 binding component 3)
- ESR1 (estrogen receptor 1)
- MUC5AC (mucin 5AC, oligomeric mucus/gel-forming)
- APOE (apolipoprotein E)
- LAMC2 (laminin subunit gamma 2)
- CDH2 (cadherin 2)
- IL1RN (interleukin 1 receptor antagonist)
- GLI1 (GLI family zinc finger 1)
